# BNC2 (basonuclin zinc finger protein 2)

Organism: Homo sapiens
Source: DoRothEA, low-confidence levels D and E
Confidence scale: A (highest, curated) to E (lowest, predicted from motifs or co-expression)

Confidence E, positive mode of regulation (722):
LUM, SULF2, TOX, VGLL3, SERPING1, TMEM119, NR3C1, HSPG2, ANXA6, CCDC88A, KLHL13, SH3BGR, FNDC1, TSPAN2, DPYSL2, ITGBL1, ZEB2, LRRC49, TMEM64, MRC2, CDH23, PRICKLE1, MAN1C1, SCRG1, SYT11,
RBMS1, NCS1, RSPO3, ADAMTS3, TNFRSF11B, PCDHGA12, GLI1, SCARA3, PAK3, BCHE, SETBP1, PEG3, NFIA, FKBP10, DOK5, KCNH2, NXPE3, CALD1, PNMA2, MSRB3, EFEMP2, PCDH10, CD109, PTBP2, CYRIA,
ZNF208, MN1, KCNMA1, C1S, GJC1, EDNRA, TRO, GXYLT2, PFKM, ACTG2, TPM1, SYNDIG1, MEST, ECRG4, PRELP, PIP4K2A, CD99L2, C3, MYOF, MRAS, GSN, CHRDL1, DACT3, PABPC4L, PRDM5,
CACNA2D1, ANXA5, MYOCD, GASK1A, SGCD, ABI2, FERMT2, TTC23, DMD, FBN1, PSD3, COL6A2, FBXL7, BEND6, KANK2, ATL3, ROR2, KIF13A, TMEM35A, CPS1, SLC16A2, IGFBP7, TRABD2B, C1QTNF7, P3H3,
ATP2B4, AKR1C2, LRRC4C, CDC42EP3, FAM180A, SLC26A10P, SGCE, EPM2A, MEOX2, FAM171B, ZNF423, PRDM6, CAP2, BOC, HTRA1, NTRK2, COL3A1, ZDHHC15, CLU, COL1A2, GYG1, POPDC1, ZFHX4, CDC42BPA, CPEB1,
MTURN, CBLN4, INMT, VIM, FREM1, LOX, ADAM19, LRRN4CL, PTCHD1, TIMP2, CXCL12, GLT8D2, PCYT1B, CCDC80, LTBP2, AEBP1, TRIM6, DENND2B, MID1, NBEA, FGFR1, PBX1, CLIP3, KCNJ12, C7,
CNTNAP1, TRERF1, PCDHGB7, CACNA1C, OSR1, DNAAF9, TENM3, NID2, CAV1, RBFOX2, IRAG1, IL18, S100A4, ZBTB47, NUDT10, SOBP, ARHGAP28, GPR173, PDE7B, RECK, EBF2, OLFML2B, GRIK5, RASSF8, FAP,
HSPA12A, NIBAN1, FMOD, AGAP1, TSPAN18, RUNX1T1, ANGPTL1, PIEZO2, IRF6, RAB34, JAM3, PCDHB12, DDIT4L, HPD, NXPH3, FLNC, PI16, ANTXR1, ADAM23, TCF7L1, COL6A3, TUB, ANKRD30B, GNG11, PDLIM3,
DSEL, PABPC5, ASIC1, JPH2, HTR2A, SMIM10, TMEM98, CORO1C, ZNF25, MYLK, C3orf70, SMAD9, PDLIM7, FNBP1, PCDHGA2, NPR2, RYR3, ADAMTSL3, AXL, EMILIN2, KCND3, BICC1, SCRN1, METTL24, PLPP7,
PODN, IGDCC4, NTN1, TES, PTK7, IGSF9B, PPP2R2B, CYP1B1, EVC, MTCL1, KIAA1755, SCARA5, RBPMS2, SPOCK1, RGS2, MYL9, GJC2, GFRA1, GDF6, ZNF532, PPP1R12A, CAVIN2, MITF, DAPK1, COL16A1,
BCL2, C1QTNF2, PCSK5, SHISAL1, GLIPR2, MPDZ, SLC51B, OSR2, ATP8B2, CFL2, MRGPRF, PIRT, PCDH7, COL14A1, TMOD2, DCN, DIP2C, MMP2, EHD2, TRPC1, EPHA7, CAVIN1, PDGFRL, ZNF521, ANK2,
NOVA1, PARVA, ITGA11, TBX18, TUBA1A, NCAM1, HDAC4, UNC5C, LMO2, PTPRC, FHL1, SLC8A2, SORBS1, RGMA, FOXP2, CD248, DTWD1, PHF19, MARVELD1, MAMSTR, SLITRK3, OMD, TCEAL7, NFYB, COX7A1,
FBXO30, DCHS2, FN1, CPED1, MYH11, SMO, CNTN1, RAB8B, LAMA4, SULF1, MOXD1, MATN2, ITPKB, SMOC2, SPON1, ROBO1, CAMK2G, PLA2G5, ZMYND11, DSTN, FILIP1, FRMD6, LOXL4, PPP1R14A, XPNPEP2,
PTPN3, ARHGEF26, PALLD, NGFR, FGD5, BMPR1A, ASAP1, HENMT1, SYNGAP1, ENPP6, DSE, CHD3, LSAMP, VCL, OLFML3, EPB41L3, GLIPR1, PTGFR, TIPE3, FZD1, KATNAL1, SNTB2, PDE1A, NHS, SFRP2,
COPZ2, PTGS1, ARK2C, PLXDC2, PTGDS, TRPS1, EEIG2, MAP1B, TLL1, PCDHB10, ADAMTSL1, PKDCC, ARMCX1, ITPR1, SEC23A, LHFPL2, SLC9A9, SALL2, PGM5, CACNA2D3, GAS7, GASK1B, HOXA3, ABCC9, GALNT12,
HHIPL1, FZD2, VSTM4, RAI14, LHCGR, PAM, COL6A1, MPP2, CTSK, CSPG4, SPOP, AFAP1, TWIST2, FGD6, CES1, STARD9, FAT4, NCAM2, OAF, REV3L, CNRIP1, PYGO1, COL24A1, ESYT3, GLI2,
MAP1A, RERG, SCN2B, BAG2, FBXO17, POPDC3, FBXL22, MXRA8, PCOLCE, PROS1, C2, COL15A1, PRICKLE2, TMEM255A, ARHGEF25, DENND1A, SLC8A1, ITGA7, PLEKHA2, TNXB, PRIMA1, EFEMP1, NRXN2, ACTA2, FIBIN,
SGCB, NR2F2, RNF144A, NECAB1, FLNA, EYA2, DCBLD2, COL21A1, MEIS2, THBS4, CALHM2, SAXO6, HCN1, GAS1, SLIT3, CASQ2, ITGA9, FAXC, CPXM1, LTBP1, UST, NRXN3, NT5E, MAP4, PGR,
SEMA3C, SSPN, NRP2, SLC4A3, CRTAP, GPNMB, LINC02693, SPEG, HECTD2, PDGFRB, DLG4, RBMS3, RARRES1, PLCB1, CPXM2, GPC4, CPT1C, GNAO1, PRKG1, CNN1, PDZD4, RGL1, EML1, PTGFRN, NLGN1,
PDGFRA, DIPK1A, STON1, CDH11, ANXA1, EMP3, CHSY3, LHFPL6, ECM2, RAB36, PARD3B, COL1A1, ILK, ASPN, EMILIN1, GYG2, ABI3BP, SLC38A6, KLHL42, SSC5D, EHBP1L1, ADD2, FXYD5, METTL8, SEPTIN7,
TNS1, DCLK1, COL12A1, EPHB2, FMO1, MEIS1, ZNF618, ALDH1L2, DOCK11, GUCY1B1, NR2F1, SFRP4, PTGIS, LAMC1, AOC3, JAZF1, ADCY5, TSHZ3, ADAM33, MAP7D3, LIX1L, EPB41L2, GLI3, SEMA3A, DPYSL3,
UBXN10, THY1, ZFPM2, PDZRN4, JCAD, CELF2, CACNA1H, LRFN5, PRUNE2, ITGA4, SNCAIP, AARD, SPART, C1R, COLEC12, KLHL4, PMP22, FBLN2, PCDHGB6, NDN, OLFML1, PTHLH, CACNB2, SERPINF1, CYBRD1,
FHOD3, SH3PXD2A, LRP1, RAB9B, THBS2, PKD2, LMO3, CCDC69, DIXDC1, TMEM252, LARGE1, COL8A2, UCHL1, SLIT2, FLRT2, TENM2, PPP3CB, CADM3, LPP, IL17RD, FXYD6, PCDHB7, CHRDL2, TMEM200B, ANKS1B,
MYOM1, PLXNA4, CLMP, QKI, ADCY2, KCNMB1, KIRREL1, ABCD2, SFRP1, GPR161, AKAP12, FRMPD3, PCDHGA5, DAB1, RBPJ, SFMBT2, PEAK1, TTC28, SGCA, ADAMTS12, KCNB1, ANGPT1, COL5A2, FKBP7, TMEM263,
TGFB1I1, INPP4B, SVIL, PDZRN3, DBN1, TGFBR1, AMOTL1, KLHL23, TBC1D1, ADCYAP1R1, GPR156, DACT1, MBNL1, TTC7B, CORO2B, FAIM2, SCN7A, SH3BGRL, COL5A1, DCHS1, TRAF5, HSPB8, FEZ1, NACC2, MEIS3,
ADRA1D, ANKS1A, FSTL1, PPP1R12B, RBFOX3, TPBG, LMOD1, HACD4, BST1, RBM24, CFI, RAB23, ARHGAP6, HOXC4, AKT3, MPZL1, TNFSF15, MCUB, ADAMTS6, WASF1, FBLN1, TGFB2, FOXD1, AGPAT4, LBR,
THSD7A, ITGA1, SEPTIN6, LPAR1, CNTLN, FAM124A, GNB4, WSCD2, RSU1, ARHGEF17, WWTR1, PROCR, FMN2, MXRA5, CSRP1, PAPLN, TCF12, GPC6, ANGPTL2, LGALS1, GSDME, MAPK4, TAGLN, PDE5A, PLEKHO1,
ISLR, SORCS2, POGLUT3, DYNC1I1, CDON, DNM1, OGN, C16orf89, BMP3, GPX8, ACTN1, KIAA1614, SYNPO2, FZD7, STK33, VAT1L, CHST15, TCEAL4, NEGR1, DZIP1, ZCCHC24, APBB2, CEP112, ZEB1, MMP16,
S100A6, TLN1, ZNF516, MGP, NHSL2, AHNAK2, BHMT2, SVEP1, KHDC1, DIRAS3, PIP4P2, TCEAL1, EHBP1, DDR2, LRCH2, HEPH, FOXC1, SYNGR2, PRRX1, EBF1, FOLR2, FER
